GO term: pentose metabolic process
Species: Candida albicans SC5314
Database: Gene Ontology annotations
Description: The chemical reactions and pathways involving a pentose, any monosaccharide with a chain of five carbon atoms in the molecule.
Identifier: GO:0019321
Synonyms: pentose metabolism
Parent terms: is a monosaccharide metabolic process
Child terms with annotated genes: xylulose metabolic process (1); D-ribose metabolic process (2); pentose catabolic process (3); arabinose metabolic process (1)
Aspect: biological process
Evidence codes: IBA biological aspect of ancestor

Genes annotated directly (2):
- CAALFM_C301570WA (uncharacterized protein): involved in, IBA
- CAALFM_C402620CA (putative phosphotransferase): involved in, IBA

Further genes annotated to more specific terms (5):
ARD, RBK1, RKI1, XKS1, ZCF13
